# GO0002639 positive regulation of immunoglobulin production

Organism: Mus musculus
Source: miEAA, miRWalk GO mature

microRNAs (8):
- mmu-let-7a-5p
- mmu-miR-128-3p
- mmu-miR-17-5p
- mmu-miR-181a-5p
- mmu-miR-223-3p
- mmu-miR-34a-5p
- mmu-miR-34b-5p
- mmu-miR-425-5p
